Organism: Homo sapiens
Source: miEAA, NPInter mature

microRNAs (7):
- hsa-miR-195-3p
- hsa-miR-374a-3p
- hsa-miR-16-2-3p
- hsa-miR-380-3p
- hsa-miR-548g-3p
- hsa-miR-494-3p
- hsa-miR-223-3p

microRNA set: WDR35
